Organism: Homo sapiens
Source: miEAA, miRPathDB GO Biological process mature

microRNAs (23):
hsa-miR-140-5p, hsa-miR-143-3p, hsa-miR-145-5p, hsa-miR-146a-5p, hsa-miR-199a-5p, hsa-miR-200a-3p, hsa-miR-200b-3p, hsa-miR-200c-3p, hsa-miR-203a-3p, hsa-miR-205-5p, hsa-miR-26a-5p, hsa-miR-29b-1-5p, hsa-miR-29b-3p, hsa-miR-29c-3p, hsa-miR-34a-3p, hsa-miR-34c-3p, hsa-miR-451a, hsa-miR-452-5p, hsa-miR-4720-3p, hsa-miR-524-5p, hsa-miR-574-3p, hsa-miR-624-3p, hsa-miR-892b

microRNA set: endoderm development
